Organism: Candida albicans SC5314
Source: Gene Ontology annotations
Aspect: molecular function
Evidence codes: IBA biological aspect of ancestor; ISS sequence or structural similarity

Genes annotated directly (2):
- SHM2: enables, ISS PMID:10641038; IBA
- SHM1: enables, ISS PMID:10641038; IBA

GO term: glycine hydroxymethyltransferase activity
Catalysis of the reaction: (6R)-5,10-methylene-5,6,7,8-tetrahydrofolate + glycine + H2O = (6S)-5,6,7,8-tetrahydrofolate + L-serine.
Identifier: GO:0004372
Parent terms: is a hydroxymethyl-, formyl- and related transferase activity
